Organism: Homo sapiens
Source: Harmonizome dataset COMPARTMENTS Text-mining Protein Localization Evidence Scores
Set type: cellular component
Association: protein-cellular component associations from automated text-mining of biomedical literature
Measurement: association by text-mining

Genes (260):
APOB, LPL, APOE, APOC3, LPA, COG2, APOA1, CETP, INS, LCAT, APOA2, MTTP, MYDGF, LDLR, APOC2, LIPC, ALB, VLDLR, PLTP, APOC1, HMGCR, CYP7A1, APOA5, USF1, CRP,
SREBF1, SCARB1, DGAT2, CSN1S1, FASN, ABCA1, TGM4, CHD1L, LEP, PPARA, SCD, PON1, ANGPTL3, DGAT1, GCG, APOD, GOT2, LIPG, SERPINE1, GPIHBP1, F7, APOF, SHBG, CES1, SREBF2,
ANGPTL4, HCAR2, COG1, PEMT, ABCG5, GOT1, PPARG, TGFA, SOD2, MANF, CD36, CEL, TTPA, SOAT1, ABCG8, LIPE, PCSK9, APOBR, PNLIP, SDC2, ALPG, ALPL, ALPP, GPX4, GPX5,
PLG, PNPLA3, PLA2G7, CIDEB, GPX1, SCARB2, FABP2, GGT1, CAT, NPC1L1, PCYOX1, SOAT2, APOA4, AADAC, LRP8, HMGA2, IGLV5-48, RETN, ACSS2, F3, CYP27A1, ACLY, PCSK7, LPIN2, SAA1,
ABCG1, SERPINC1, TNF, RBP4, IL6, MLXIPL, CES3, IRF6, PLIN2, PLAT, G6PD, PLA2G1B, LRP2, TFPI, SCARF1, DLL1, LTF, PNPLA2, INSR, HBA2, NR1H4, LPIN1, VCAM1, HBA1, FDFT1,
F2, FOXO1, SAA2, ACE, CP, PLA2G12B, LYPLA1, TTR, APOH, SLC27A1, SUGP1, FADS1, GLT8D2, SRR, GSR, PON2, PIK3C2A, TF, CTSC, SDR39U1, CPT1A, SAA4, FADS2, APOM, NR1H3,
IRS1, CCDC92, LPIN3, IGF1, APOC4, MTHFR, ELP1, HP, MGAM, HPR, SERPINA12, PROS1, PPBP, ACACA, ALLC, LMF1, FGF21, CBY1, GGT2P, RELN, APOO, LRP1B, ICAM1, SDC1, CCL2,
ZNF664, PTPN1, PTH, TRIB1, UGT2B4, LDLRAP1, B4GALNT2, SLC10A2, SORL1, APOL1, PON3, TMT1B, SULF2, GET4, SPTLC3, STARD8, GPBAR1, LRP10, AKT1, IRS2, REN, TM6SF2, STAP2, CD44, CROT,
SAR1B, IL1B, SERPINA6, G6PC1, IFNL3, C3, SORT1, GLP1R, LTB4R, ADH7, F9, PPARD, P4HB, AMY2A, POMC, PCSK5, ACACB, FABP4, SELE, TSC22D4, NDST1, TCHH, HMGCS1, LSR, VAT1,
GCK, CER1, CSTB, ZNHIT1, THADA, HNF4A, TXNL4B, STX8, SPINK5, GSTA3, NOS3, YRDC, GSTA2, GSTA4, GSTA1, A1CF, DAND5, PRKAA1, DHRS7, BHMT, LEPR, GPX3, ACSL1, NR0B2, DNAH10,
ACSL3, TNFSF14, TGM5, REPIN1, ABCB4, MLX, CD81, GIP, SPTLC1, ADH1B

Gene list: very-low-density lipoprotein particle
A triglyceride-rich lipoprotein particle that is typically composed of APOB100, APOE and APOCs and has a density of about 1.006 g/ml and a diameter of between 20-80 nm. It is found in blood and transports endogenous products (newly synthesized cholesterol and triglycerides) from the liver. (Gene Ontology, GO_0034361)
